Transcription factor: ZNF121 (zinc finger protein 121)
Species: Homo sapiens
Database: ChEA3 tissue library, adipose
Content: genes co-expressed with the factor in samples of this tissue

Co-expressed genes (300):
TTL, PRR14L, IBA57, RBM15, RALGAPA1, POMK, AFG2A, PALS2, ZNF829, ZNF644, ZNF562, HOOK3, POU5F2, TOR1AIP2, DCAF10, ZNF426, GDAP2, ZNF398, RICTOR, POC1B, TOPORS, TMEM33, SLC1A6, ANKAR, USP6NL,
CEP350, CEP295, ZNF451, MDN1, RNF168, RNF152, LIN7C, SPP2, CEP97, CC2D2A, DCTN5, ZNF320, MTO1, NAA25, MGA, APC, NAPG, TNRC6B, LIPG, KIAA0586, CYP20A1, PPARGC1B, ZNF85, ZNF571, SPECC1,
C3orf70, ZNF518B, FARP2, SENP5, ERCC6L2, RANBP2, FOXK1, ANAPC1, MTPAP, PDZD8, GPATCH2L, TNKS, AC010886.2, AP4S1, HECTD1, ZNF714, TET1, TET2, ATP6V0A2, ZNF407, SLC25A45, BIRC6, LCOR, CEP57L1, MMS22L,
GLIPR1L2, ZNF587B, ZNF568, PARD3, FBXO48, DENND4A, SAR1B, EXOSC6, WDR43, NUP98, CNNM2, TRIM13, SUV39H2, GPALPP1, LCLAT1, CPLANE1, MED13, UBR1, NEUROD2, TOGARAM2, KDM5A, ZBED6, INPP5B, MYO9A, ASH1L,
ZNF124, ASB3, PCDH9, SLC60A2, SRFBP1, PHIP, RLIM, RBM12B, SBNO1, TRPM7, ALMS1, IRGQ, ZNF484, PCDHGA8, METTL2B, KIAA0825, ZNF557, ZNF543, BDP1, AAK1, DSTYK, CLCN5, ZNF141, AC092881.1, FRS2,
ZNF460, DMXL1, ZNF891, ALDH8A1, ZNF81, CCDC144A, CDK12, ZNF91, PDE12, PLEKHA3, ZNF808, CTCFL, ZNF548, ARHGEF12, SRGAP1, PCDHGB8P, MEGF11, NT5DC3, CEP43, RP11-124D2.7, TCTN1, SP100, SMAD2, MEIOC, ASCC1,
SETX, RO60, ZNF506, DNTTIP2, RIMBP3C, RPSAP48, NPFFR1, RANBP17, HEATR1, UTP20, EFCAB12, AHR, EML6, ATXN7, PLCG2, PUS7L, CHD9, FRMPD1, IL12RB1, RP11-804M7.1, SNX22, CNTLN, TBC1D32, SPG11, AVL9,
ABCA1, NBEAL1, TULP4, CCDC18, KLHL11, CENPI, ZNF800, SNX27, CYB5R4, APELA, DST, AKAP9, CCDC169, REST, XRCC2, BRWD1, ZZEF1, EFCAB3, TTC39B, XPNPEP3, ZCCHC4, RALGAPA1P1, HNRNPA1P54, FBXL20, DNM1P47,
ATAD2B, ZNF283, ITPR2, PHC3, VPS13B, C2orf92, RP11-10O17.1, VPS13C, ACSF3, RSPH3, NF1, EIF4E, IKZF3, HTN1, ZNF782, ZNF674, SLC33A1, SLC2A13, TMPPE, RP11-9J18.1, RP11-124L9.2, AQR, TRMT9B, CDKL5, ZBTB8B,
TFPI, MTR, MRPL42, TSSC2, SNRPD1, RPS6KA5, TOGARAM1, G3BP1, YOD1, BTBD18, SHPRH, TRIP11, APLF, KIAA1958, ZNF462, RAPGEF6, GCM1, ZNF233, NIN, KLRD1, RP11-484L7.2, USF3, ZNF264, RP11-288K12.1, ZBTB25,
RP1-76C18.1, NPAT, SAG, SRD5A1, ZNF708, MDM2, USP8, CCNT1, GPR157, ZNF26, ZNF490, PCDHGA6, GSTO2, RAD54L2, OTUD3, CFAP251, HLA-L, CCDC7, AGO3, TEX9, HELZ, ZBTB37, ZNF876P, PPEF2, ANKRD17,
ZNF814, TTC28, CYP3A5, ZBTB8A, GPM6A, SFT2D2, DDHD1, OTULIN, NOPCHAP1, SHISA9, NAALADL2, TMEM78, DNAH14, ZNF772, KLHL8, RP11-454F8.2, H2AC18, PIK3C3, CHP2, PLLP, MPHOSPH9, RIF1, ANKMY1, EFCAB6, SYDE2
